Organism: Xenopus laevis
Source: Gene Ontology annotations
Aspect: biological process
Evidence codes: IEA electronic annotation

Genes annotated directly (2):
- lars1.L: acts upstream of or within, IEA
- lars2.L: acts upstream of or within, IEA

GO term: leucyl-tRNA aminoacylation
The process of coupling leucine to leucyl-tRNA, catalyzed by leucyl-tRNA synthetase. The leucyl-tRNA synthetase is a class-I synthetase. The activated amino acid is transferred to the 2'-OH group of a leucine-accetping tRNA. The 2'-O-aminoacyl-tRNA will ultimately migrate to the 3' position via transesterification.
Identifier: GO:0006429
Parent terms: is a tRNA aminoacylation for protein translation
